PMC5527099-41598 2017 6922 MOESM3 ESM.xls-UP In CAF Terms With Genes-Gene Symbol
Homo sapiens, Enrichr library Rummagene signatures

Study: PMC5527099
Set type: gene sets mined from supplementary tables of open-access papers
Resource: https://rummagene.com/

Labelled up (190):
NEDD4, NOC3L, GMFB, GFER, HNRNPAB, CDK17, ANK3, KDM6B, SDHAF4, OTUD4, RSL1D1, KGD4, KRT78, SCARF2, ACP1, NDUFV3, GSTK1, CDC42EP5, HEXIM1, ACTBL2, APLF, RIDA, FTSJ3, TKT, PDS5A,
TMSB10, IGFBP7, CARMIL1, RPS17, CHCHD2, CAST, ARPP19, ACIN1, CTSL, IGSF10, MTARC2, MTCP1, BASP1, CHCHD2P9, CDV3, TJP2, SCP2, PTBP1, ZC3H11B, GCN1, SPRR1A, ITPKC, WFDC2, NENF, PEBP1,
MEGF8, KTN1, ATP5IF1, MORC4, TRIP6, JPT1, CXADR, CNBP, SNRPB2, CTSV, FHL2, RBPMS, DNTTIP2, NDUFB7, SERPINB6, LARP1, ARFIP1, DYNC1LI1, FSCN1, SSBP1, COX4I1, GORASP2, BAD, CRKL, LTBP3,
EPB41L2, IFIT1, GALNT3, TRANK1, PPP1R11, TMOD3, SCAF8, GOLIM4, PAWR, HMGN2, CNN3, EPHB6, MANF, IFIT1B, MBD1, AFDN, ARHGAP18, SUCLG2, HMGA2, SORBS2, ZC3H11A, CYB5R1, TCOF1, LY6D, FHL3,
FOXK1, HDGFL2, MBP, PGK1, ARHGAP17, SFXN1, ANXA4, PRDX4, PPIA, NOP56, EIF5B, UBAP2L, NPNT, CDH23, FKBP15, SLC25A1, OCIAD1, ADAMTSL2, KLHL32, DSTN, TOR1AIP1, GNL3, ECHS1, CD2AP, PICALM,
EPS8, PRKDC, FDX2, STIP1, CALD1, MARCKSL1, RNMT, ZYX, COMMD8, NEBL, LPP, AAK1, MARCKS, ZDHHC5, SPSB3, AFG3L2, CMPK1, NAGA, EIF4B, ATF7IP, PRRC2A, PDLIM4, RPL6, BRCA1, HMGA1,
THBS1, PRRC2C, NIPBL, ASIC3, NCOA5, PLAUR, GAA, DDX21, VGLL4, UQCRC2, UNC13D, HMGN1, TXNDC17, VAPB, PNPT1, PLGRKT, NDUFS6, GOT1, ALDH2, MTDH, CDC42EP1, LAD1, ANP32B, BPTF, WIPF2,
VPS13D, IGF2R, CTTN, TOMM22, DAP, PPP1R12A, HMGN5, GPRC5A, GRN, WIPF1, AGRN, RPS3A, STXBP3, CGN, ZBED4
